Simazine
Homo sapiens, Harmonizome dataset CTD Gene-Chemical Interactions

A diamino-1,3,5-triazine that is N,N'-diethyl-1,3,5-triazine-2,4-diamine substituted by a chloro group at position 6. (Chemical Entities of Biological Interest Ontology, CHEBI_27496)

Link: http://ctdbase.org/detail.go?type=chem&acc=D012839
Set type: chemical
Association: gene-chemical associations by manual literature curation
Measurement: association by literature curation

Genes (17):
CYP19A1, CYP1A1, CYP1A2, CYP4A11, CYP4A22, DBH, ESR1, IFNG, NFKB1, NOS2, PDE4A, PGR, POMC, PRL, RXFP1, TH, TNF
